exercise-induced bronchoconstriction
Xenopus laevis, Alliance of Genome Resources disease annotations

An intrinsic asthma that is characterized by narrowing of the airways during or shortly after exercise.

Identifier: DOID:0080821
Synonyms: Exercise-Induced Asthma; exercise-induced asthmas; Exercise Induced Bronchospasm; exercise-induced bronchospasms
Parent terms: is a intrinsic asthma
Evidence codes: IEA electronic annotation

Associated genes (7):
- alox5.L (arachidonate 5-lipoxygenase L homeolog): implicated via orthology, IEA based on ALOX5 (Hsa)
- alox5.S (arachidonate 5-lipoxygenase S homeolog): implicated via orthology, IEA based on ALOX5 (Hsa)
- ccl5.L (chemokine (C-C motif) ligand 5 L homeolog): marker via orthology, IEA based on CCL5 (Hsa)
- ccl5.S (chemokine (C-C motif) ligand 5 S homeolog): marker via orthology, IEA based on CCL5 (Hsa)
- ltc4s.2.L (leukotriene C4 synthase, gene 2 L homeolog): implicated via orthology, IEA based on LTC4S (Hsa)
- tacr1.L (tachykinin receptor 1 L homeolog): implicated via orthology, IEA based on TACR1 (Hsa)
- tacr1.S (tachykinin receptor 1 S homeolog): implicated via orthology, IEA based on TACR1 (Hsa)
